Latimeria chalumnae: curated Gene Ontology annotations
Source: UniProt-GOA
Evidence codes: EXP inferred from experiment; IDA direct assay; ISS sequence or structural similarity

ADP-ribosylserine-[protein] hydrolase activity (molecular function, GO:0140292)
- adprs (ADP-ribosylhydrolase ARH3): enables, EXP PMID:30472116

DNA-binding transcription factor binding (molecular function, GO:0140297)
- EIF4E (Eukaryotic translation initiation factor 4E): enables, ISS

NADH dehydrogenase (ubiquinone) activity (molecular function, GO:0008137)
- MT-ND4L (NADH-ubiquinone oxidoreductase chain 4L): enables, ISS

alpha-actinin binding (molecular function, GO:0051393)
- ACTN1 (Actinin alpha 1): enables, ISS

calcium ion binding (molecular function, GO:0005509)
- P02629 (Parvalbumin alpha): enables, ISS

cytochrome-c oxidase activity (molecular function, GO:0004129)
- MT-CO2 (Cytochrome c oxidase subunit 2): enables, ISS
- MT-CO1 (Cytochrome c oxidase subunit 1): enables, ISS
- MT-CO3 (Cytochrome c oxidase subunit 3): enables, ISS

enzyme binding (molecular function, GO:0019899)
- EIF4E: enables, ISS

eukaryotic initiation factor 4G binding (molecular function, GO:0031370)
- EIF4E: enables, ISS

magnesium ion binding (molecular function, GO:0000287)
- adprs: enables, IDA PMID:30472116

methylglyoxal synthase activity (molecular function, GO:0008929)
- P00941 (Triosephosphate isomerase): enables, ISS

poly(ADP-ribose) glycohydrolase activity (molecular function, GO:0004649)
- adprs: enables, IDA PMID:30472116

protein homodimerization activity (molecular function, GO:0042803)
- ACTN1: enables, ISS

proton channel activity (molecular function, GO:0015252)
- MT-ATP6 (ATP synthase F(0) complex subunit a): enables, ISS

transcription corepressor activity (molecular function, GO:0003714)
- HDAC3 (Histone deacetylase): enables, ISS

vinculin binding (molecular function, GO:0017166)
- ACTN1: enables, ISS

bicellular tight junction (cellular component, GO:0005923)
- ACTN1: located in, ISS

cell body (cellular component, GO:0044297)
- ACTC1 (Actin alpha cardiac muscle 1): located in, ISS (part of mesenchymal stem cell)
- NUP133 (Actin alpha cardiac muscle 1): located in, ISS (part of mesenchymal stem cell)

cell leading edge (cellular component, GO:0031252)
- ACTN1: located in, ISS

chromosome (cellular component, GO:0005694)
- adprs: located in, ISS

cytoplasm (cellular component, GO:0005737)
- KRAS (small monomeric GTPase): located in, ISS
- EIF4E: located in, ISS
- HSP90AB1 (Histidine kinase/HSP90-like ATPase domain-containing protein): located in, ISS (part of liver)
- ACTC1: located in, ISS (part of mesenchymal stem cell)
- NUP133: located in, ISS (part of mesenchymal stem cell)
- adprs: located in, ISS
- EIF2S1 (Eukaryotic translation initiation factor 2 subunit 1): located in, ISS

cytoskeleton (cellular component, GO:0005856)
- ACTB2 (Uncharacterized protein): located in, ISS

dense body (cellular component, GO:0097433)
- ACTN1: located in, ISS
- ACTB2: located in, ISS

filopodium (cellular component, GO:0030175)
- ACTC1: located in, ISS (part of mesenchymal stem cell)
- NUP133: located in, ISS (part of mesenchymal stem cell)

focal adhesion (cellular component, GO:0005925)
- ACTN1: located in, ISS
- ACTB2: located in, ISS

inner dense plaque of desmosome (cellular component, GO:0090637)
- ACTN1: located in, ISS

lamellipodium (cellular component, GO:0030027)
- ACTC1: located in, ISS (part of mesenchymal stem cell)
- ACTN1: located in, ISS
- NUP133: located in, ISS (part of mesenchymal stem cell)

lateral plasma membrane (cellular component, GO:0016328)
- ACTN1: located in, ISS

membrane (cellular component, GO:0016020)
- GNA11 (Guanine nucleotide-binding protein subunit alpha): located in, ISS (part of retina; part of pineal body)
- LOC102359416 (Guanine nucleotide-binding protein subunit alpha): located in, ISS (part of retina; part of pineal body)

mitochondrial inner membrane (cellular component, GO:0005743)
- MT-CO2: located in, ISS
- mt-cyb (Cytochrome b): located in, ISS
- MT-CO1: located in, ISS
- MT-CO3: located in, ISS

mitochondrial matrix (cellular component, GO:0005759)
- adprs: located in, ISS

nucleus (cellular component, GO:0005634)
- HSP90AB1: located in, ISS (part of liver)
- adprs: located in, ISS

outer dense plaque of desmosome (cellular component, GO:0090636)
- ACTN1: located in, ISS

perinuclear region of cytoplasm (cellular component, GO:0048471)
- EIF4E: located in, ISS

photoreceptor outer segment (cellular component, GO:0001750)
- GNA11: located in, ISS (part of retina)
- LOC102359416: located in, ISS (part of retina)

plasma membrane (cellular component, GO:0005886)
- KRAS: located in, ISS
- ACTB2: located in, ISS

proton-transporting ATP synthase complex (cellular component, GO:0045259)
- MT-ATP6: part of, ISS

respiratory chain complex I (cellular component, GO:0045271)
- MT-ND4L: part of, ISS

respiratory chain complex IV (cellular component, GO:0045277)
- MT-CO2: part of, ISS
- MT-CO1: part of, ISS
- MT-CO3: part of, ISS

sarcolemma (cellular component, GO:0042383)
- ACTN1: located in, ISS

smooth muscle dense body (cellular component, GO:0030486)
- ACTN1: located in, ISS

stress fiber (cellular component, GO:0001725)
- ACTN1: located in, ISS

terminal web (cellular component, GO:1990357)
- ACTN1: located in, ISS

zonula adherens (cellular component, GO:0005915)
- ACTN1: located in, ISS

G protein-coupled acetylcholine receptor signaling pathway (biological process, GO:0007213)
- GNA11: involved in, ISS (occurs in pinealocyte)
- LOC102359416: involved in, ISS (occurs in pinealocyte)

entrainment of circadian clock (biological process, GO:0009649)
- GNA11: involved in, ISS (occurs in pinealocyte)
- LOC102359416: involved in, ISS (occurs in pinealocyte)

mRNA stabilization (biological process, GO:0048255)
- VIP (Glucagon / GIP / secretin / VIP family domain-containing protein): involved in, ISS

mesenchyme migration (biological process, GO:0090131)
- ACTC1: involved in, ISS
- NUP133: involved in, ISS

negative regulation of necroptotic process (biological process, GO:0060546)
- adprs: involved in, ISS

peptidyl-serine ADP-deribosylation (biological process, GO:0140290)
- adprs: involved in, IDA PMID:30472116

phototransduction, visible light (biological process, GO:0007603)
- GNA11: involved in, ISS (occurs in pinealocyte)
- LOC102359416: involved in, ISS (occurs in pinealocyte)

positive regulation of gene expression (biological process, GO:0010628)
- ACTC1: involved in, ISS (has input UniProtKB:E1C3A6)
- NUP133: involved in, ISS (has input UniProtKB:E1C3A6)

prolactin secretion (biological process, GO:0070459)
- VIP: involved in, ISS

proton motive force-driven ATP synthesis (biological process, GO:0015986)
- MT-ATP6: involved in, ISS

proton transmembrane transport (biological process, GO:1902600)
- MT-ATP6: involved in, ISS

response to estrogen (biological process, GO:0043627)
- HSP90AB1: involved in, ISS (occurs in liver)

sarcomere organization (biological process, GO:0045214)
- ACTN1: involved in, ISS (occurs in skeletal muscle myoblast)

skeletal muscle fiber development (biological process, GO:0048741)
- ACTN1: involved in, ISS (occurs in skeletal muscle myoblast)

skeletal muscle satellite cell migration (biological process, GO:1902766)
- LOC102348524 (Ras homolog family member C): involved in, ISS
- LOC102363105 (Ras homolog family member A): involved in, ISS

wound healing, spreading of cells (biological process, GO:0044319)
- LOC102348524: involved in, ISS
- LOC102363105: involved in, ISS
